# Hypospadias

Organism: Homo sapiens
Source: Harmonizome dataset CTD Gene-Disease Associations
Set type: disease
Association: gene-disease associations by manual literature curation
Measurement: association by literature curation

A physical disorder characterized by an abnormally placed urethral opening on the underside of the penis or on the perineum. (Human Disease Ontology, DOID_10892)

Genes (1536):
MAMLD1, DGKK, ATF3, HSD3B2, AR, ESR1, SOCS2, FABP3, IGF1R, MSMO1, HSD3B1, ALAS1, INHBB, ODC1, ESR2, EHD3, ASNS, CTSC, ASS1, STC2, JUN, HMGCS1, GAS6, CA2, RCAN2,
DCN, KRT19, VLDLR, ANXA3, KLF9, ACLY, IGFBP2, FADS2, LSS, NR1I2, ABCB1, IDI1, TSC22D1, PRLR, SLC27A1, CD36, NSG1, GJA1, CLU, VIM, SLC3A2, GADD45G, PSMB3, NR5A1, CEBPB,
SREBF1, PDGFRB, CALR, CPE, STAR, TMSB10, LDHA, S100A8, FASN, TCEAL8, AHNAK, POR, GOLM1, FHL2, VEGFA, WNT4, CCND1, AKAP12, BRCA1, PROM1, LMO4, CD24, FKBP4, NUPR1, PGAP2,
TFF1, CYP1B1, ID2, PDLIM3, EMP1, MPST, DDIT4, ERBB3, DNMT3B, CYP19A1, PIGY, SCD, MYC, SLC25A30, LYZ, SLK, CPD, KRT23, NEXN, AACS, DNMT3A, GNRH1, CYP3A4, FOS, CSTF3,
UBE2H, CCT7, RNPEP, RASL11B, TFDP2, NR3C1, JPT1, GLB1, TGFB3, GCK, EVI2A, FANCA, INMT, PFN2, OLFM1, ELOVL6, EMP2, FSHB, SELENOP, PCTP, DTL, PDGFRA, ARG2, B2M, DSC2,
LRG1, UGT2B17, HPGD, CYP11A1, PCSK6, ACADM, CASP3, CDH2, ABCC3, GOT1, CDCA7, HAO2, INHBA, GPC1, CCT3, EGR1, TGFB1, TAGLN, NT5DC2, SLC13A3, PEPD, CTSL, SPON1, TPM1, ISYNA1,
FOXQ1, HMOX1, PPARGC1A, THRB, CAT, NR0B2, DUSP1, PDGFA, TUBB2B, IGF1, ABCG2, CYP2C8, DYNLL1, FUS, PSMC2, PPL, HSPB1, TSSC4, MRPL15, HYCC1, ELF3, LHB, MAFF, TNS1, ASF1B,
CYP17A1, SNRPE, CDC20, RARA, PAM, PSMA4, NUCB2, CYP2B6, DOK2, NIBAN2, DUSP6, EBP, TUBB2A, INSIG2, ADD3, BCL2L11, PAPSS2, SLC25A4, HTRA1, PGPEP1, HPRT1, IER3, DNMT1, CCN1, IGF2,
KRT8, NR2F2, SERPINE2, TFPI, S1PR1, NRM, MYCL, CREBZF, ACOX1, PSMB5, RTN4, RASD1, SLC7A6, RNF146, HOXB6, ABHD12, PHLDA3, TUBB6, NFKB1, ALPL, GHITM, SNX9, ATP2B1, DECR1, PGR,
WNT5A, ACSL4, SGK1, AP3M1, MGAT1, CCND2, RORA, MTHFD2, ACTA1, MCM7, IGFBP1, UIMC1, ATP6V0E2, CYP4A11, NFKBIZ, CSTB, PER1, LHCGR, E2F8, CTNNB1, ITGA6, DHRS3, PJA2, TNK2, MVD,
GSTP1, PBK, TCF21, NEDD9, UBC, SLC43A1, PNKD, MFAP2, CHAC1, ANAPC5, CDR2, SDC4, GAL, PTPRS, NPDC1, S100A10, NME1, TIPARP, HSP90AA1, FADS1, GADD45A, KDM2B, FARS2, INTS6, WSB2,
ING1, SELENBP1, CDKN1B, RPIA, SAP18, CD55, GJB2, CPT1B, MAPK1, INSL3, RAD51B, TRA2B, ASRGL1, BHMT, EZR, UBTF, SPRED1, DDX39A, CEBPA, CCNB1, JAM2, NFIL3, SAT1, PTPN21, RNF13,
HSPD1, RXRA, SLC30A1, ALB, MARCKS, EXOSC8, WNT11, TUBA8, EFEMP2, CDV3, NPM1, CDKN2C, DNAJB4, CYP51A1, CARD10, BAIAP2L1, RPA3, LPP, ATP1B1, GSTM1, BUB1B, FABP5, PIM1, FBXO9, NCALD,
USP1, PCNA, CYP7B1, KIF20A, MKI67, LGR4, ADCY6, SERPINB1, CYP26A1, UCK2, CCN2, ENC1, GNL3, SERP1, CRYM, PTPRE, FAS, HDAC1, HNF4A, CKB, KIF1A, PIGR, CLTC, BAD, HMGB2,
BHLHE40, TNF, ORM1, TSC22D3, STRA6, B4GALT1, CDC6, ALDOA, MGP, AHR, AEN, CITED2, NRP1, NAMPT, MCM2, TFRC, SMO, FGL1, ELOVL3, MCL1, SMARCA2, PPM1A, FDPS, MCM6, THRA,
SLC40A1, SLC22A1, NID2, KLKB1, RPS15, SEPHS2, HSPE1, MAP1LC3B, CDKN1C, SNX33, CYP1A1, FRZB, ATP5IF1, PSMC1, MEOX2, TNFRSF12A, AURKB, ABHD2, FMO1, PPARA, SLC2A3, F2R, SOD2, HSD17B11, FBLN2,
RHEB, SGO1, PGD, FKBP5, SOAT1, GDF10, BMP2, HSPA1A, LPL, SHBG, ACSS2, ARPC1B, TNNC1, KDELR3, PSMC3IP, SQLE, DHFR, NAT8, TPM2, SPSB1, IGFBP5, ARHGDIB, GRK5, CCNE1, TM4SF1,
NEDD4, IFI30, CREBBP, ACTA2, DNTT, EPS8L3, MRPL37, AP3B1, CXADR, INHA, LIPG, GSR, BCL2, AZIN1, RPS27L, CCNA2, CEBPD, HSPA9, MAPK8, HSD11B1, GSTA2, RGS3, WFDC2, PSMA5, SHMT1,
HYOU1, PDLIM1, STAT2, ATP2A2, BNIP3, POLDIP2, TOMM40L, BOLA1, NR1I3, GNRHR, HMGCR, ENTPD5, GLUL, CDC25C, EPHX1, TIMP3, RAD51, STMN1, HDAC2, CDK2, SPDL1, DST, RAMP1, TNFRSF11B, HSD11B2,
CASP9, TXNL1, PNRC1, FOXP4, AARD, CDCA5, RNF126, ABTB1, MBOAT2, TPD52, AMZ2, IVNS1ABP, THBS1, MKRN2, CDKN1A, CDH11, OLFML3, IFITM1, ESRRA, IGFBP7, SLC7A2, MELK, H1-0, RPS19, POLD1,
MDK, AK2, ATP1A2, PA2G4, GADD45B, ENOPH1, NOP58, TIMM8A, ZDHHC5, WDR62, MAP1B, BCLAF1, TNFRSF21, TST, ID1, PSMA1, PSMC4, PDXK, SHCBP1, RBBP4, NINJ1, FAT1, SPAG5, LUM, SRM,
NIPSNAP3A, CST8, GLB1L, CCNB2, CBLN2, COL5A2, CD63, ACTG2, ALDH7A1, WIPI1, SRSF1, MYH10, ADORA2B, AFP, PSMB1, HNF1A, PEBP1, SULF2, SLC6A9, INSIG1, GPX3, MAPK3, TGFB2, PTCH1, PSMB4,
CIDEA, PRSS23, UBE2T, RASA4, GNPAT, GEMIN2, OSBPL5, ARL2BP, FBXL3, DPF1, ME1, MAOA, CKS1B, POSTN, PSMC5, AVPR1A, NDRG1, SOCS3, GSK3B, HSD17B7, SLC6A6, MVP, NFIA, NFIX, RSF1,
CRYAB, ARL2, AFMID, SLC25A20, HAUS7, OSBPL7, HYI, XRN2, POMGNT1, HIPK2, AMMECR1L, KRT17, ZMYND11, NAP1L1, ZFP36L1, TACC3, TP53, SERPINA7, RUNX1, XBP1, NR5A2, AK4, OSGIN1, ALDH3A2, MYBL2,
SH2D4A, AP3S1, MLLT6, MAPK15, SERPINA12, MICAL1, RASAL1, BRMS1, NIFK, YIF1A, CTSB, CASP7, SCP2, CENPE, COL6A3, SOCS1, LIFR, SP1, ATF4, MCM10, CSF1R, LIG1, RCAN1, GPT, CPT1A,
VASP, NR1D2, PRRX2, DBP, CYB5R3, PAK1IP1, SPC25, EPDR1, RASA2, ISLR, DNAJC19, CAV1, RCHY1, SCARB1, FGF21, PPP1R3C, IDH2, LEF1, SDC2, HSPA4L, VNN1, CDO1, DUT, EZH2, ALCAM,
LAMC2, ETS2, EXO1, PLA2G15, TOR1AIP1, CBX2, PDCD6, GET1, SLC49A4, TP53INP2, PKDCC, ACOT1, SLC66A1, HACD2, SRPX2, FEN1, DNAJC3, SLC1A5, CASP8, SFN, CLDN4, IRF7, RPSA, POLE4, MRPS18A,
UBL3, DKK2, ORMDL3, RBMS3, CTNNA2, PMM2, MPP1, FAM110C, DEPTOR, NRIP1, RAD51AP1, FOLR1, MAF, SSR4, BEX4, NRBP2, INSL6, GREM2, DBI, C4A, SPSB2, MARK1, BLOC1S6, OTUB2, BMP7,
ACAT2, SOX6, TLE2, RB1, GLRX, GSTA4, TKT, AQP9, TCF4, ACTG1, SOX4, MYB, LHX6, CHAC2, SPSB4, CDCA4, PTBP2, HIRIP3, SUMF1, PBX3, HSPB8, NR4A1, TUBB, PSEN1, BAX,
CYCS, MT1A, KIF2C, IGFBP3, ARIH2, BCL6, IRAG2, PFKFB3, NMNAT2, ZNF354A, PLIN5, CTBS, TBC1D1, TRAK1, RBCK1, SMAD7, HEYL, MXRA7, FGFR1OP2, RCOR3, RAN, UHRF1, MAP3K1, HERPUD1, SERPINE1,
SCX, LDLR, SPHK1, PTGER4, SOX9, KIF5C, SOX5, BEX1, NUS1, LHFPL2, S100A14, TRIM27, SH3YL1, ECHDC3, LYSMD2, MEOX1, TUBA1A, C1S, AKT2, CD9, EIF4E, GSTM2, PRKCA, TPM3, CD68,
ACAA2, TMPO, SLC22A7, GSTM5, ABCC5, SRC, ABCG1, PIK3IP1, SERPINC1, TFCP2L1, OSR2, RGS12, ME2, GPNMB, PLPP3, DUSP5, UBA2, PNPO, SSR2, ATP6V0A1, SYTL2, PADI2, SLC20A1, CUX2, CELSR1,
NELFE, C1QTNF4, TGFBI, THBD, CKS2, GSTT2, GATA3, CARMIL1, WLS, RALGPS2, PCBP1, JADE1, WDR12, PSMD13, GFM1, IMPACT, PITPNA, KIF18B, PPP1R15B, PDE9A, PI4K2B, PGRMC2, ISOC1, CALM1, HSPA8,
EEF1A1, PHGDH, PKLR, GSTO1, RBP1, JAG1, EEIG1, MMP12, UBA7, NR2C1, JUNB, NUDC, BUB1, ECH1, CAMK1D, CDC42, SLC15A4, GUSB, ANO1, YPEL1, FZR1, SOSTDC1, SEC23B, TAOK1, RERG,
SIVA1, APH1B, RUVBL2, DVL1, PSAT1, CD38, MAP2K6, PTP4A1, H2AX, TOP2A, PTEN, GDF15, G6PD, BRCA2, GALR2, PFDN5, RFK, KIF4A, AGTPBP1, ST3GAL4, HLA-DQB1, RPL12, MFHAS1, SLC27A3, CHTF18,
UBE2J1, MYCBP, PPP2R5E, TIFA, SEM1, GTF2IRD1, HSD17B1, NEBL, APOE, ATP5F1B, SLC44A4, SRD5A1, TREM2, MEN1, ARMCX3, RBX1, CTPS2, MEG3, TSPAN4, PPT1, PBLD, PPAN, RNASET2, CLK4, NPR2,
ITIH5, COQ3, PHLDB1, SLC11A2, FASLG, DDC, BCHE, CDKN3, PLK1, UNG, MTCH2, ACSS1, TMTC2, SIX1, LTBP2, FOXA3, CD200, TOX3, CREB5, TUSC3, SNRPB, TLE1, GHR, CDC25B, PLXDC2,
KCNH2, MBD2, RBM24, GNA14, SCLY, CRIM1, EIF2B4, SEPHS1, SH3GLB1, SYNPO, ZMIZ1, ARHGAP22, UBFD1, NEK4, INPP5A, PAPSS1, S100A6, EGFR, TSHB, SMAD2, ADIPOQ, HES1, SPRED2, PIM3, NIPBL,
PALS2, ZMYND8, DOCK8, KNL1, MAGED2, BACH2, KLF7, CALML4, COQ10B, HAT1, G0S2, MDM2, APOA4, GRK6, BAIAP2, MRPS18B, NDUFB2, HMGN1, GNAT1, ENAH, NR1H3, IFRD1, ITPR1, ANK1, UBE2C,
CDH1, RPS24, KDM5B, DHCR7, GSTA1, ZFAND5, MCCC2, FGD4, MYO5B, BEX3, PKIB, ARL4A, MPZL1, STAG2, MATR3, GDPD3, GSS, ADAM19, CXCL10, PXMP2, HEXA, OSBPL1A, KLF13, CLMN, PPIC,
WDR1, PSMD8, HDAC6, DACT2, ARL4C, CENPM, PRPS1, TJP3, CPNE8, CXXC5, ZFP36, NCOA7, PGK1, RPS15A, FAM107A, DEK, KRT13, ASGR1, CAPNS1, NUCKS1, MBP, NMT2, RGS10, RHOB, TP53INP1,
PTTG1, CYB5A, ENDOD1, TNNI2, NAB1, SMPDL3A, FRMD4A, PCP4L1, ATG7, SLC16A1, STARD4, C6, AVPI1, CTPS1, GPLD1, GPR137B, MBNL1, COX7B, S1PR3, BZW1, RAB8B, GALM, TARS1, EGF, PDIA3,
OAT, UBQLN1, PSMA7, FGF8, TDG, FOXP2, PGM3, FXYD3, FNDC3B, LATS2, ATP6V1B2, NGEF, CADPS2, HNRNPAB, NECTIN3, CARHSP1, RABGGTB, CENPU, BMP4, NUDT4, TEF, ARF4, NAT2, FDFT1, CPEB2,
CD53, PPRC1, CABLES1, MAP1LC3A, SLC2A2, ITGA1, FZD5, SLC41A2, WDHD1, ARID5B, NUDT1, MBD1, ARHGAP18, ADORA1, PDK4, FAM107B, ALDH4A1, UBE2D2, SLC7A8, CMPK2, SPTLC2, SLC15A2, FUBP1, MID1IP1, P4HA2,
AJUBA, SPC24, EDNRA, ABCB11, CD52, TSPAN8, UBE2D3, CLCA1, LIMA1, NCOA4, CSE1L, SLC25A37, NFYB, ENPP3, ATP11B, LGALS3, TSKU, BCR, KLK3, SIAH2, ATP5F1D, KCNK1, PDCD5, TCF3, OXCT1,
UGP2, IRF6, BLNK, EFHD1, NOG, SDCBP, PTPRO, PNPLA3, RELA, UGT1A1, PPAT, MRPS6, ADCY7, UBE2L6, SCPEP1, USP14, MMD, RBM39, RPN2, HSPH1, ARG1, BDNF, RGS2, FBP2, SKAP2,
MAPK11, CDC34, ATP5PO, RPL31, MFAP4, DDR1, CDKN2D, ARF1, CHRNA4, GART, TRAF4, CASP6, RANBP1, PKM, NR2F6, ITGB1, FDX1, FCGR2A, SDS, ABCC1, SP3, GLI1, NR0B1, GPX1, MTHFD1,
CDK1, POMC, TMEM121B, FAM3D, ANXA2, NET1, STEAP4, RAB14, BBC3, DDIT4L, E2F3, DSP, MXI1, RPA2, ABHD4, TSC1, ZNF644, SPRR1A, MEF2A, ZEB2, ITPR3, EXOSC10, KRT18, PEDS1, BORCS5,
APEX1, CYP2E1, CRIP1, PRKAR2B, CCN3, KRT14, ACAA1, OGA, TPP1, PER3, SCARB2, POU2F1, NFIC, YWHAH, STK11, TGFA, RBBP6, CHUK, ACACA, APOB, FABP1, NFE2L2, CRISPLD2, ELL2, NAB2,
CCNG1, PABPC1, IFNGR2, NFKBIE, CHPT1, EIF1, TIMELESS, PSMC3, IFITM3, MBNL2, SLC7A11, GH1, HRK, SORBS1, ALDH1L1, AGR2, CSAD, SGMS1, KIF22, BCAR3, STOM, NID1, FBN2, GINS1, CCNL1,
ATP5MC1, FBXL8, TRIM41, BMP8B, ZNF219, SHKBP1, ZNF878, IRS1, UNC119B, ZNF462, ZDHHC12, PC, H19, CHAF1B, PCDH7, TAGLN2, TXNIP, SPP1, CCND3, RAMP2, PLN, KCNN2, PRODH, BSG, ILK,
MRC1, CELF2, MTSS1, PALLD, LXN, SLCO2A1, CYP3A5, PRKACB, CEP55, PPP1R10, LOXL1, CNN1, TES, FAH, COX5A, PAK1, SORL1, PTPRD, ZBTB20, SLC2A4, EDNRB, CCT2, NPC2, PSMD1, LY6E,
HOXA1, NCAPG2, BAMBI, LOXL2, SPON2, GAS1, PDK2, NOCT, PDLIM7, LPIN3, EIF1B, MRPL51, ZSWIM4, ACOX2, HSP90B1, VDR, PSMB2, PEX11A, SLC25A25, MAFK, SSTR2, CSRP3, CAMK4, TPD52L1, RFC4,
AS3MT, ZFP36L2, LAMA3, RAB31, YWHAB, HSD17B10, ESPL1, GREB1, SMC2, ITGB6, H3-3B, AREG, TNFAIP8, ASPH, NSDHL, GINS2, PPIF, NOS2, PRMT1, SNCA, KANK3, TUBA4A, CTSH, GAD2, LHX4,
PLSCR1, TULP2, ANKRD1, GGT7, EFR3B, TNFAIP2, EDC3, SLC45A1, TTR, HIGD2A, CXCR4, DOCK6, NFKBIA, ENTR1, RBM26, GRB10, EIF3G, P4HA1, EIF4A3, LAMB3, MTUS1, ACKR3, CAPG, LGALS3BP, NCAPH,
TCF19, USP2, ERBB2, E2F1, TOB1, SLC16A6, LCN2, TBXAS1, TMPRSS2, HSPA5, PDZK1, BTG2, GSTM3, HSD17B3, LEPR, CHEK1, CDCA2, CKAP2, DCLK1, LMCD1, ISG20, TFF3, SHC2, COL1A1, ACTB,
SPATA2, XPC, VCAM1, SNAI2, MPPE1, IGF2R, SFRP2, CLK1, ABCC2, PAWR, SCYL1, ANLN, PGF, ZC3H14, MRPS24, TRUB2, MIER3, PYCR2, CBY1, C3, CRABP2, PSMA2, FABP2, PLAGL1, CD44,
PSMB9, PLTP, CAMK2B, CYP26B1, TIMP2, SMOX, FABP4, UCP2, MMP3, ACADL, CYB561D2, ALDH1B1, MAPKAPK2, ARHGEF25, CSNK2A1, EGFLAM, GEM, ZBTB14, CTSD, HOXD8, TMEM186, GALC, TMIE, RBM6, CFH,
PLK3, ADH1A, DUSP10, CA3, MFGE8, CD47, NHERF1, TPX2, NOL3, TRIP13, ALDH2, RELN, LHX9, NCAM1, CP, DLGAP5, HBP1, ACTC1, RFC3, KIF1B, SPNS2, GCLC, CXCL14, CPXM2, FUT9,
EIF3J, ACAP3, ROGDI, DOLPP1, SLC16A5, RANGRF, ASPSCR1, ANGEL2, ALDH1A3, VPS8, HABP4, TMEM9, STARD7, TXN2, TBC1D10A, KCNK6, ECE1, RNF8, MUC1, USP21, CRAT, PNPLA2, ACACB, LYN, CDCA8,
DDAH1, ECHS1, BCAT1, ARHGDIA, ACOT2, RBL1, HK1, ABCC4, KLHL24, TYMS, KCNMA1, POLE2, DPP10, MAP3K8, ATF5, RRAD, WNT7B, IL1A, HOMEZ, PRPF38A, BIK, PCBP3, SMTNL2, ADIPOR2, MAT2A,
FABP7, AGTR2, CENPA, CEACAM1, MAT1A, TOPORS, TRIB1, POLR2J, MORF4L1, DTX1, FBXW2

Link: http://ctdbase.org/detail.go?type=disease&acc=MESH:D007021
